Disease: Cystadenocarcinoma, Mucinous
Species: Homo sapiens
Database: DisGeNET, all sources
UMLS: C0206699
Class: Neoplastic Process

Score below 0.1, mostly text-mined (13):
TP53, CLDN4, CLDN3, CYP19A1, EGF, ERBB2, ESR1, FSHR, KIT, KRAS, SHBG, LPAR3, PADI4
